# LIPG

Organism: Homo sapiens
Source: Enrichr library BioPlex 2017
Set type: proteins that physically interact with the named protein or belong to its complex
Resource: http://bioplex.hms.harvard.edu/

Genes (19):
- GPC3 (glypican 3)
- DNAJC13 (DnaJ heat shock protein family (Hsp40) member C13)
- TMED4 (transmembrane p24 trafficking protein 4)
- NRP1 (neuropilin 1)
- TMED2 (transmembrane p24 trafficking protein 2)
- ITIH2 (inter-alpha-trypsin inhibitor heavy chain 2)
- SDC2 (syndecan 2)
- TMED10 (transmembrane p24 trafficking protein 10)
- TMED5 (transmembrane p24 trafficking protein 5)
- HLA-C (major histocompatibility complex, class I, C)
- ABHD14A (abhydrolase domain containing 14A)
- TRMT1 (tRNA methyltransferase 1)
- MAPK14 (mitogen-activated protein kinase 14)
- CANX (calnexin)
- PTPRS (protein tyrosine phosphatase receptor type S)
- PLS1 (plastin 1)
- ARL8A (ARF like GTPase 8A)
- TMED9 (transmembrane p24 trafficking protein 9)
- TUBB1 (tubulin beta 1 class VI)
